PEELING SKIN SYNDROME
Homo sapiens, DisGeNET, curated associations

UMLS: C1849193
Class: Disease or Syndrome

Associated genes (4):
- CDSN (corneodesmosin): score 0.63; CTD, GENOMICS_ENGLAND; 2 papers
- CHST8 (carbohydrate sulfotransferase 8): score 0.32; CTD; 0 papers
- SERPINB8 (serpin family B member 8): score 0.30; CTD; 0 papers
- PHF21A (PHD finger protein 21A): score 0.30; GENOMICS_ENGLAND; 1 papers
